GO term: phosphatidylinositol binding
Species: Rattus norvegicus
Database: Gene Ontology annotations
Description: Binding to an inositol-containing glycerophospholipid, i.e. phosphatidylinositol (PtdIns) and its phosphorylated derivatives.
Identifier: GO:0035091
Synonyms: phosphoinositide binding
Parent terms: is a anion binding
Aspect: molecular function
Evidence codes: IBA biological aspect of ancestor; IDA direct assay; IEA electronic annotation; IMP mutant phenotype; ISO sequence orthology; ISS sequence or structural similarity

Genes annotated directly (16):
- Pitpna (phosphatidylinositol transfer protein, alpha): enables, IDA PMID:12641450; IDA PMID:16274224; IBA; IEA; 1 more
- Trpv1 (transient receptor potential cation channel, subfamily V, member 1): enables, IDA PMID:27281200
- Ap2a2 (adaptor related protein complex 2 subunit alpha 2): enables, IMP PMID:12086608
- Snx5 (sorting nexin 5): enables, IDA PMID:19553671; IEA; IBA; ISO
- Fcho2 (FCH and mu domain containing endocytic adaptor 2): enables, ISS; IEA; ISO
- P2rx2 (purinergic receptor P2X 2): enables, IMP PMID:16857707
- Septin5 (septin 5): enables, IDA PMID:17685441
- Snx18 (sorting nexin 18): enables, IEA; IBA; ISO
- Pitpnb (phosphatidylinositol transfer protein, beta): enables, IDA PMID:16274224; IBA; IEA; ISO
- Snx33 (sorting nexin 33): enables, IEA; IBA
- Pitpnc1 (phosphatidylinositol transfer protein, cytoplasmic 1): enables, IBA; IEA; ISO
- Snx17 (sorting nexin 17): enables, IEA; ISS; ISO
- Itpr1 (inositol 1,4,5-trisphosphate receptor, type 1): enables, ISS; IBA; ISO
- Snx1 (sorting nexin 1): enables, IEA; ISS; IBA; ISO
- C2cd2l (C2CD2-like): enables, IBA; IEA; ISO
- Snx16 (sorting nexin 16): enables, IEA; ISS; IBA; ISO

Genes annotated directly: enables, ISS; ISO (8):
Fuz, Grb7, Intu, Mtm1, Myo1e, Sftpd, Slc9a3, Wdpcp

Genes annotated directly: enables, IEA (46):
- Arhgap32 (Rho GTPase activating protein 32)
- Arhgap33 (Rho GTPase activating protein 33)
- Gga1 (golgi associated, gamma adaptin ear containing, ARF binding protein 1)
- Gga2 (golgi associated, gamma adaptin ear containing, ARF binding protein 2)
- Gga3 (golgi associated, gamma adaptin ear containing, ARF binding protein 3)
- Hgs (hepatocyte growth factor-regulated tyrosine kinase substrate)
- Hs1bp3 (HCLS1 binding protein 3)
- LOC102549158 (sorting nexin-1-like)
- Ncf4 (neutrophil cytosolic factor 4)
- Nisch (nischarin)
- Noxo1 (NADPH oxidase organizer 1)
- Pik3c2a (phosphatidylinositol-4-phosphate 3-kinase, catalytic subunit type 2 alpha)
- Pik3c2b (phosphatidylinositol-4-phosphate 3-kinase, catalytic subunit type 2 beta)
- Pik3c2g (phosphatidylinositol-4-phosphate 3-kinase, catalytic subunit type 2 gamma)
- Pld1 (phospholipase D1)
- Pld2 (phospholipase D2)
- Pxdc1 (PX domain containing 1)
- Pxk (PX domain containing serine/threonine kinase like)
- Rps6kc1 (ribosomal protein S6 kinase C1)
- Sgk3 (serum/glucocorticoid regulated kinase family, member 3)
- Sh3pxd2b (SH3 and PX domains 2B)
- Snx10 (sorting nexin 10)
- Snx11 (sorting nexin 11)
- Snx14 (sorting nexin 14)
- Snx15 (sorting nexin 15)
- Snx19 (sorting nexin 19)
- Snx2 (sorting nexin 2)
- Snx20 (sorting nexin 20)
- Snx22 (sorting nexin 22)
- Snx24 (sorting nexin 24)
- Snx25 (sorting nexin 25)
- Snx27 (sorting nexin 27)
- Snx29 (sorting nexin 29)
- Snx3 (sorting nexin 3)
- Snx30 (sorting nexin family member 30)
- Snx31 (sorting nexin 31)
- Snx32 (sorting nexin 32)
- Snx6 (sorting nexin 6)
- Snx7 (sorting nexin 7)
- Stam (signal transducing adaptor molecule)
- Stam2 (signal transducing adaptor molecule 2)
- Tom1 (target of myb1 membrane trafficking protein)
- Tom1l1 (target of myb1 like 1 membrane trafficking protein)
- Tom1l2 (target of myb1 like 2 membrane trafficking protein)
- Zcchc14 (zinc finger CCHC-type containing 14)
- Zcchc2 (zinc finger CCHC-type containing 2)

Genes annotated directly: enables, IEA; ISO (18):
Appl2 Dok7 Fes Gramd2a Hip1r Mitd1 Mreg Ncf1 Numa1 Phf12 Rag2 Sh3pxd2a Snx12 Snx13 Snx4 Snx8 Snx9 Tulp3

Genes annotated directly: enables, ISO (13):
- Appl1 (adaptor protein, phosphotyrosine interacting with PH domain and leucine zipper 1)
- Bcas3 (BCAS3, microtubule associated cell migration factor)
- Ccdc88a (coiled-coil and HOOK domain protein 88A)
- Cidec (cell death-inducing DFFA-like effector c)
- Dab2 (DAB adaptor protein 2)
- Exoc8 (exocyst complex component 8)
- Hip1 (huntingtin interacting protein 1)
- Ing2 (inhibitor of growth family, member 2)
- Mcf2l (MCF.2 cell line derived transforming sequence-like)
- Pask (PAS domain containing serine/threonine kinase)
- Sbf2 (SET binding factor 2)
- Tln1 (talin 1)
- Tnfaip8l3 (TNF alpha induced protein 8 like 3)

Genes annotated directly: enables, IBA; ISO (5):
Itpr2, Esyt2, Itpr3, Sh3yl1, Pitpnm1

Genes annotated directly: enables, IBA (6):
- Plekhf2 (pleckstrin homology and FYVE domain containing 2)
- Esyt1 (extended synaptotagmin 1)
- Esyt3 (extended synaptotagmin 3)
- Pitpnm2 (phosphatidylinositol transfer protein, membrane-associated 2)
- Pard3 (par-3 family cell polarity regulator)
- Plekhf1 (pleckstrin homology and FYVE domain containing 1)
